TMT1A (Homo sapiens): relations recorded in curated interaction databases

TMT1A interacts with AAAS (BioGRID) [PMID 34079125]; ABCD3 (BioGRID) [PMID 34079125]; ACBD3 (BioGRID) [PMID 34079125]; ACBD5 (BioGRID) [PMID 34079125]; ACSL3 (BioGRID) [PMID 34079125]; ADCY9 (BioGRID) [PMID 34079125]; AGPAT1 (BioGRID) [PMID 34079125]; ALDH3A2 (BioGRID) [PMID 34079125]; ANKLE2 (BioGRID) [PMID 34079125]; ANO10 (BioGRID) [PMID 34079125]; ANO6 (BioGRID) [PMID 34079125]; APBB1 (BioGRID) [PMID 34079125]; APBB2 (BioGRID) [PMID 34079125]; APP (BioGRID) [PMID 34079125]; ARCN1 (BioGRID) [PMID 34079125]; AREL1 (BioGRID) [PMID 34079125]; ARF1 (BioGRID) [PMID 34079125]; ARFGAP2 (BioGRID) [PMID 34079125]; ARFGAP3 (BioGRID) [PMID 34079125]; ARFIP1 (BioGRID) [PMID 34079125]; ARHGAP1 (BioGRID) [PMID 34079125]; ATF6 (BioGRID) [PMID 34079125]; ATL1 (BioGRID) [PMID 34079125]; ATP13A1 (BioGRID) [PMID 34079125]; ATP1A1 (BioGRID) [PMID 34079125].
TMT1A interacts with ATP2A2 (BioGRID) [PMID 34079125]; ATP2B1 (BioGRID) [PMID 34079125]; ATP6AP2 (BioGRID) [PMID 34079125]; ATXN3 (IntAct) [PMID 32814053]; AUP1 (BioGRID) [PMID 34079125]; BCAP29 (BioGRID) [PMID 34079125]; BCAP31 (BioGRID) [PMID 34079125]; BET1 (BioGRID) [PMID 34079125]; BET1L (BioGRID) [PMID 34079125]; BRI3BP (BioGRID) [PMID 34079125]; BTN3A3 (BioGRID) [PMID 34079125]; C2CD2L (BioGRID) [PMID 34079125]; CACHD1 (BioGRID) [PMID 34079125]; CAMLG (BioGRID) [PMID 34079125]; CAMSAP1 (BioGRID) [PMID 34079125]; CANX (BioGRID) [PMID 34079125, 35271311]; CAV1 (BioGRID) [PMID 34079125]; CCDC115 (BioGRID) [PMID 34079125]; CCDC168 (BioGRID) [PMID 34079125]; CCDC47 (BioGRID) [PMID 34079125, 35271311]; CCDC9 (BioGRID) [PMID 33961781]; CCNB2 (BioGRID) [PMID 34079125]; CCPG1 (BioGRID) [PMID 34079125]; CD63 (BioGRID) [PMID 33961781]; CDCA3 (BioGRID) [PMID 34079125].
TMT1A interacts with CDK5RAP3 (BioGRID) [PMID 34079125]; CDKAL1 (BioGRID) [PMID 34079125]; CENPM (BioGRID) [PMID 33961781]; CERS1 (BioGRID) [PMID 34079125]; CERS2 (BioGRID) [PMID 34079125]; CHMP7 (BioGRID) [PMID 34079125]; CISD2 (BioGRID) [PMID 34079125]; CKAP4 (BioGRID) [PMID 34079125]; CLCC1 (BioGRID) [PMID 34079125]; CLMN (BioGRID) [PMID 34079125]; CLPTM1 (BioGRID) [PMID 34079125]; CNNM3 (BioGRID) [PMID 34079125]; COG4 (BioGRID) [PMID 34079125]; COPB2 (BioGRID) [PMID 34079125]; CPD (BioGRID) [PMID 34079125]; CPNE8 (BioGRID) [PMID 34079125]; CYB5A (BioGRID) [PMID 34079125]; CYB5B (BioGRID) [PMID 34079125]; CYB5R3 (BioGRID) [PMID 34079125]; CYP51A1 (BioGRID) [PMID 34079125]; DDHD2 (BioGRID) [PMID 34079125]; DDRGK1 (BioGRID) [PMID 34079125]; DDX54 (BioGRID) [PMID 34079125]; DHCR7 (BioGRID) [PMID 34079125]; DHRS13 (BioGRID) [PMID 34079125].
TMT1A interacts with DHRS7 (BioGRID) [PMID 34079125]; DNAJC1 (BioGRID) [PMID 34079125]; DNAJC16 (BioGRID) [PMID 34079125]; DOLPP1 (BioGRID) [PMID 34079125]; DSC2 (BioGRID) [PMID 34079125]; DSC3 (BioGRID) [PMID 34079125]; DSG2 (BioGRID) [PMID 34079125]; EBAG9 (BioGRID) [PMID 34079125]; EHBP1 (BioGRID) [PMID 34079125]; EI24 (BioGRID) [PMID 34079125]; EIF2AK3 (BioGRID) [PMID 34079125]; ELAVL1 (BioGRID) [PMID 19322201]; ELAVL4 (IntAct) [PMID 32814053]; ELOVL2 (BioGRID) [PMID 34079125]; EMC7 (BioGRID) [PMID 34079125]; EMC8 (BioGRID) [PMID 34079125]; EMD (BioGRID) [PMID 34079125]; EPHA2 (BioGRID) [PMID 34079125]; ESYT1 (BioGRID) [PMID 34079125]; ESYT2 (BioGRID) [PMID 34079125]; ETFB (BioGRID) [PMID 34079125]; FAF2 (BioGRID) [PMID 34079125]; FAM114A2 (BioGRID) [PMID 34079125]; FAM169A (BioGRID) [PMID 34079125]; FAM219A (BioGRID) [PMID 34079125].
TMT1A interacts with FAM91A1 (BioGRID) [PMID 34079125]; FBXO17 (BioGRID) [PMID 34079125]; FDFT1 (BioGRID) [PMID 34079125]; FGFR3 (IntAct) [PMID 32814053]; FHIP2B (IntAct) [PMID 34882091]; FKBP8 (BioGRID) [PMID 34079125]; FNDC3A (BioGRID) [PMID 34079125]; GBA2 (BioGRID) [PMID 34079125]; GBF1 (BioGRID) [PMID 34079125]; GCC2 (BioGRID) [PMID 34079125]; GGT7 (BioGRID) [PMID 34079125]; GJA1 (BioGRID) [PMID 34079125]; GOLGA2 (BioGRID) [PMID 34079125]; GOLGA3 (BioGRID) [PMID 34079125]; GOLGA4 (BioGRID) [PMID 34079125]; GOLGA5 (BioGRID) [PMID 34079125]; GOLGB1 (BioGRID) [PMID 34079125]; GOPC (BioGRID) [PMID 34079125]; GORASP2 (BioGRID) [PMID 34079125]; GPAT3 (BioGRID) [PMID 34079125]; GPAT4 (BioGRID) [PMID 34079125]; GRAMD1A (BioGRID) [PMID 34079125]; GRAMD1B (BioGRID) [PMID 34079125]; GSN (IntAct) [PMID 32814053]; HGS (BioGRID) [PMID 34079125].
TMT1A interacts with HLA-A (BioGRID) [PMID 34079125]; HLA-C (BioGRID) [PMID 34079125]; HM13 (BioGRID) [PMID 34079125]; HMOX2 (BioGRID) [PMID 34079125]; HNF1A (BIND) [PMID 14988562]; HNF4A (BIND) [PMID 14988562]; IGF2R (BioGRID) [PMID 34079125]; INF2 (BioGRID) [PMID 34079125]; ITGB1 (BioGRID) [PMID 34079125]; ITPR1 (BioGRID) [PMID 34079125]; ITPR2 (BioGRID) [PMID 34079125]; ITPR3 (BioGRID) [PMID 34079125]; JAG2 (BioGRID) [PMID 34079125]; JPH1 (BioGRID) [PMID 34079125]; JUP (BioGRID) [PMID 33961781]; KAT5 (IntAct) [PMID 32814053]; KCNB2 (BioGRID) [PMID 34079125]; KCNQ5 (BioGRID) [PMID 34079125]; KIDINS220 (BioGRID) [PMID 34079125]; KIF16B (BioGRID) [PMID 34079125]; KTN1 (BioGRID) [PMID 34079125]; LBR (BioGRID) [PMID 34079125]; LDAF1 (BioGRID) [PMID 34079125]; LEMD3 (BioGRID) [PMID 34079125]; LIFR (BioGRID) [PMID 34079125].
TMT1A interacts with LMAN1 (BioGRID) [PMID 34079125]; LMF2 (BioGRID) [PMID 34079125]; LMNA (BioGRID) [PMID 34079125]; LMNB1 (BioGRID) [PMID 34079125]; LMNB2 (BioGRID) [PMID 34079125]; LMO3 (IntAct) [PMID 32814053]; LNPEP (BioGRID) [PMID 34079125]; LNPK (BioGRID) [PMID 34079125]; LRBA (BioGRID) [PMID 34079125]; LRIG2 (BioGRID) [PMID 34079125]; LRIG3 (BioGRID) [PMID 34079125]; LRRC57 (BioGRID) [PMID 34079125]; LRRC59 (BioGRID) [PMID 34079125]; LSG1 (BioGRID) [PMID 34079125]; MACO1 (BioGRID) [PMID 34079125]; MBOAT2 (BioGRID) [PMID 34079125]; MBOAT7 (BioGRID) [PMID 34079125]; MIA3 (BioGRID) [PMID 34079125]; MIB1 (BioGRID) [PMID 34079125]; MICAL3 (BioGRID) [PMID 34079125]; MME (IntAct/BioGRID) [PMID 17342744]; MMGT1 (BioGRID) [PMID 34079125]; MOSPD2 (BioGRID) [PMID 34079125]; MTDH (BioGRID) [PMID 34079125]; MXRA7 (BioGRID) [PMID 34079125].
TMT1A interacts with NBAS (BioGRID) [PMID 34079125]; NDC1 (BioGRID) [PMID 34079125]; NDUFS3 (IntAct) [PMID 32814053]; NECTIN2 (BioGRID) [PMID 34079125]; NOTCH2 (BioGRID) [PMID 34079125]; NPLOC4 (BioGRID) [PMID 34079125]; NR2C2 (BioGRID) [PMID 30463901]; NR3C1 (BioGRID) [PMID 31182584]; NSDHL (BioGRID) [PMID 34079125]; NUP155 (BioGRID) [PMID 34079125]; NUP160 (BioGRID) [PMID 34079125]; NUP42 (BioGRID) [PMID 34079125]; NUP98 (BioGRID) [PMID 34079125]; OCIAD1 (BioGRID) [PMID 34079125]; OCLN (BioGRID) [PMID 34079125]; ONECUT1 (BIND) [PMID 14988562]; OSBPL11 (BioGRID) [PMID 34079125]; OSBPL2 (BioGRID) [PMID 34079125]; OSBPL8 (BioGRID) [PMID 34079125]; OSBPL9 (BioGRID) [PMID 34079125]; OTULINL (BioGRID) [PMID 31056421]; PALD1 (BioGRID) [PMID 34079125]; PBXIP1 (BioGRID) [PMID 34079125]; PDCL (BioGRID) [PMID 34079125]; PDE3B (BioGRID) [PMID 34079125].
TMT1A interacts with PDXDC1 (BioGRID) [PMID 34079125]; PDZD8 (BioGRID) [PMID 34079125]; PGRMC1 (BioGRID) [PMID 34079125]; PGRMC2 (BioGRID) [PMID 34079125]; PKMYT1 (BioGRID) [PMID 34079125]; PKP1 (BioGRID) [PMID 33961781]; PLD3 (BioGRID) [PMID 34079125]; PLEKHA4 (BioGRID) [PMID 31091453]; PLXNB2 (BioGRID) [PMID 34079125]; POM121C (BioGRID) [PMID 34079125]; POR (BioGRID) [PMID 34079125]; PPIA (IntAct) [PMID 32814053]; PREB (BioGRID) [PMID 34079125]; PRKCA (IntAct) [PMID 32814053]; PSMC4 (BioGRID) [PMID 34079125]; PTPN1 (BioGRID) [PMID 34079125]; PTPN2 (BioGRID) [PMID 34079125]; PTPN9 (BioGRID) [PMID 34079125]; RAB11A (BioGRID) [PMID 34079125]; RAB27A (BioGRID) [PMID 34079125]; RAB34 (BioGRID) [PMID 34079125]; RAB3GAP1 (BioGRID) [PMID 34079125]; RAB3GAP2 (BioGRID) [PMID 34079125]; RAB6A (BioGRID) [PMID 34079125]; RAB6B (BioGRID) [PMID 34079125].
TMT1A interacts with RAB7A (BioGRID) [PMID 34079125]; RABL3 (BioGRID) [PMID 34079125]; REEP4 (BioGRID) [PMID 34079125]; RETREG1 (BioGRID) [PMID 34079125]; RETSAT (BioGRID) [PMID 34079125]; RHBDD2 (BioGRID) [PMID 34079125]; RINT1 (BioGRID) [PMID 34079125]; RNF4 (BioGRID) [PMID 29180619]; ROR2 (BioGRID) [PMID 34079125]; RPN1 (BioGRID) [PMID 34079125]; RPS27A (BioGRID) [PMID 34079125]; RRBP1 (BioGRID) [PMID 34079125]; RTN1 (IntAct/BioGRID) [PMID 28514442, 33961781, 34079125]; RTN3 (BioGRID) [PMID 34079125]; RTN4 (BioGRID) [PMID 34079125]; SAR1A (BioGRID) [PMID 33961781]; SAR1B (BioGRID) [PMID 33961781]; SCAMP1 (BioGRID) [PMID 34079125]; SCFD1 (BioGRID) [PMID 34079125]; SCYL3 (BioGRID) [PMID 34079125]; SEC16A (BioGRID) [PMID 34079125]; SEC22B (BioGRID) [PMID 34079125]; SEC23IP (BioGRID) [PMID 34079125]; SEC24A (BioGRID) [PMID 34079125]; SEC24B (BioGRID) [PMID 34079125].
TMT1A interacts with SEC62 (BioGRID) [PMID 34079125]; SEC63 (BioGRID) [PMID 34079125]; SELENOS (BioGRID) [PMID 34079125]; SEMA4C (BioGRID) [PMID 34079125]; SENP1 (BioGRID) [PMID 34079125]; SENP2 (BioGRID) [PMID 34079125]; SERPINB2 (BioGRID) [PMID 33961781]; SETDB1 (IntAct) [PMID 32814053]; SLC12A2 (BioGRID) [PMID 34079125]; SLC27A4 (BioGRID) [PMID 34079125]; SLC30A6 (BioGRID) [PMID 34079125]; SLC33A1 (BioGRID) [PMID 34079125]; SLC38A2 (BioGRID) [PMID 34079125]; SLC3A2 (BioGRID) [PMID 34079125]; SLC4A2 (BioGRID) [PMID 34079125]; SLC4A7 (BioGRID) [PMID 34079125]; SLC6A15 (BioGRID) [PMID 34079125]; SLC6A8 (BioGRID) [PMID 34079125]; SLC7A1 (IntAct/BioGRID) [PMID 28514442]; SLC9A1 (BioGRID) [PMID 34079125]; SMCR8 (BioGRID) [PMID 34079125]; SMIM12 (BioGRID) [PMID 34079125]; SMPD4 (BioGRID) [PMID 34079125]; SNAP29 (BioGRID) [PMID 34079125]; SNAP47 (BioGRID) [PMID 34079125].
TMT1A interacts with SND1 (BioGRID) [PMID 34079125]; SNX19 (BioGRID) [PMID 34079125]; SOAT1 (BioGRID) [PMID 34079125]; SPCS2 (BioGRID) [PMID 34079125]; SPDL1 (BioGRID) [PMID 34079125]; SPPL2B (IntAct/BioGRID) [PMID 28514442]; SPTLC1 (BioGRID) [PMID 34079125]; SRPRA (BioGRID) [PMID 34079125]; SRPRB (BioGRID) [PMID 34079125]; SSR1 (BioGRID) [PMID 34079125]; ST7 (BioGRID) [PMID 34079125]; STAM (BioGRID) [PMID 34079125]; STAM2 (BioGRID) [PMID 34079125]; STBD1 (BioGRID) [PMID 34079125]; STIM1 (BioGRID) [PMID 34079125]; STIM2 (BioGRID) [PMID 34079125]; STING1 (BioGRID) [PMID 34079125]; STOM (BioGRID) [PMID 34079125]; STT3B (BioGRID) [PMID 34079125]; STX18 (BioGRID) [PMID 34079125]; STX5 (BioGRID) [PMID 34079125]; STX8 (BioGRID) [PMID 34079125]; SUCO (BioGRID) [PMID 34079125]; SUN1 (BioGRID) [PMID 34079125]; SUN2 (BioGRID) [PMID 34079125].
TMT1A interacts with SYAP1 (BioGRID) [PMID 34079125]; SYNE1 (BioGRID) [PMID 34079125]; SYNE2 (BioGRID) [PMID 34079125]; SYNE3 (BioGRID) [PMID 34079125]; TACC1 (BioGRID) [PMID 34079125]; TBC1D22B (BioGRID) [PMID 34079125]; TEX101 (IntAct/BioGRID) [PMID 30097533]; TEX2 (BioGRID) [PMID 34079125]; TEX264 (BioGRID) [PMID 34079125]; TFRC (BioGRID) [PMID 34079125]; TJAP1 (BioGRID) [PMID 34079125]; TMCO1 (BioGRID) [PMID 34079125]; TMED10 (BioGRID) [PMID 35271311]; TMEM109 (BioGRID) [PMID 34079125]; TMEM115 (BioGRID) [PMID 34079125]; TMEM131 (BioGRID) [PMID 34079125]; TMEM131L (BioGRID) [PMID 34079125]; TMEM199 (BioGRID) [PMID 34079125]; TMEM201 (BioGRID) [PMID 34079125]; TMEM209 (BioGRID) [PMID 34079125]; TMEM214 (BioGRID) [PMID 34079125]; TMEM230 (BioGRID) [PMID 34079125]; TMEM87A (BioGRID) [PMID 34079125]; TMEM9 (BioGRID) [PMID 34079125]; TMF1 (BioGRID) [PMID 34079125].
TMT1A interacts with TMPO (BioGRID) [PMID 34079125]; TMX1 (BioGRID) [PMID 34079125]; TMX3 (BioGRID) [PMID 34079125]; TMX4 (BioGRID) [PMID 34079125]; TOR1AIP1 (BioGRID) [PMID 34079125]; TOR1AIP2 (BioGRID) [PMID 34079125]; TOX3 (BioGRID) [PMID 34079125]; TPT1 (BioGRID) [PMID 28846114]; TRIM13 (BioGRID) [PMID 34079125]; TRIM67 (BioGRID) [PMID 36215168]; TRIP11 (BioGRID) [PMID 34079125]; TRPM7 (BioGRID) [PMID 34079125]; TSPAN17 (IntAct/BioGRID) [PMID 26186194, 28514442, 33961781]; TYW1 (BioGRID) [PMID 34079125]; UBA52 (BioGRID) [PMID 34079125]; UBB (BioGRID) [PMID 34079125]; UBC (BioGRID) [PMID 34079125]; UBE2J1 (BioGRID) [PMID 34079125]; UBIAD1 (BioGRID) [PMID 34079125]; UBXN4 (BioGRID) [PMID 34079125]; UBXN8 (BioGRID) [PMID 34079125]; UFL1 (BioGRID) [PMID 34079125]; USE1 (BioGRID) [PMID 34079125]; USP33 (BioGRID) [PMID 34079125]; VAMP2 (BioGRID) [PMID 34079125].
TMT1A interacts with VAMP3 (BioGRID) [PMID 34079125]; VAMP4 (BioGRID) [PMID 34079125]; VANGL1 (BioGRID) [PMID 34079125]; VANGL2 (BioGRID) [PMID 34079125]; VAPA (BioGRID) [PMID 34079125]; VAPB (BioGRID) [PMID 34079125]; VEZT (BioGRID) [PMID 34079125]; VMP1 (BioGRID) [PMID 34079125]; VPS13A (BioGRID) [PMID 34079125]; VPS13B (BioGRID) [PMID 34079125]; VPS45 (BioGRID) [PMID 34079125]; VPS51 (BioGRID) [PMID 34079125]; VRK2 (BioGRID) [PMID 34079125]; WDR41 (BioGRID) [PMID 34079125]; WDR7 (BioGRID) [PMID 34079125]; WWOX (BioGRID) [PMID 34079125]; YKT6 (BioGRID) [PMID 34079125]; YWHAG (IntAct) [PMID 32814053]; ZC3HAV1 (BioGRID) [PMID 34079125]; ZFYVE27 (BioGRID) [PMID 34079125]; ZRANB1 (BioGRID) [PMID 35944360]; ZW10 (BioGRID) [PMID 34079125].